Organism: Rattus norvegicus
Source: Reactome, Enrichment Map gene sets
Note: members projected from human orthologs

Genes (19):
A4galt B3galnt1 B3galt4 B3gnt5 B4galnt1 B4galt5 B4galt6 Cerk Fut1 Fut2 Gal3st1 St3gal2 St3gal3 St3gal5 St6galnac5 St6galnac6 St8sia5 Ugcg Ugt8

Pathway: Glycosphingolipid biosynthesis
Identifier: R-RNO-9840309.1
